protein localization to paranode region of axon
Homo sapiens, Gene Ontology annotations

A cellular protein localization process in which a protein is transported to, or maintained at, the paranode region of an axon.

Identifier: GO:0002175
Synonyms: protein localisation to paranode region of axon
Parent terms: is a protein localization to axon
Aspect: biological process
Evidence codes: IEA electronic annotation; ISS sequence or structural similarity

Genes annotated directly (4):
- UGT8 (UDP glycosyltransferase 8): involved in, IEA
- EPB41L3 (erythrocyte membrane protein band 4.1 like 3): involved in, ISS (has input UniProtKB:O54991; occurs in neuron; occurs in neuron; has input UniProtKB:Q810U3)
- CNTNAP1 (contactin associated protein 1): involved in, ISS; IEA
- MAL (mal, T cell differentiation protein (MAL blood group)): involved in, IEA
